Organism: Homo sapiens
Source: ChEA3 tissue library, colon
Content: genes co-expressed with the factor in samples of this tissue

Co-expressed genes (300):
CGN, USH1C, NR1I2, FZD5, MYH14, PLEKHA7, MYO1D, PLEKHA6, TJP3, PLEKHG6, GUCY2C, HEPH, RBM47, CNNM4, MTMR11, KIF13B, MAPK13, MYO7B, CTNND1, CDH1, ADCY6, INAVA, SGK2, MISP, SEMA4G,
AKAP1, CAPN5, ERBB3, RAPGEFL1, CORO2A, NHSL3, KCNK5, VDR, ABCC3, ACSS2, ST14, PAQR8, ACVR1B, COBL, DNM2, PLEKHH1, PTK6, AHCYL2, PCDH1, MARVELD3, SMPD3, IHH, CDH17, SLC22A23, TDP2,
SLC22A5, MGLL, VIPR1, CDC50B, PADI2, AOC1, APPL2, LGR4, RETSAT, DTX4, GALNT12, SH3BGRL2, SLC17A4, MYO1A, TMEM45B, GRAMD4, LRRC1, TRAK1, PIK3C2B, ERBB2, SLC44A4, MGAT4B, ATP1A1, IGSF9, PRR15,
TSPAN3, KIAA1671, CDS1, EPCAM, PTPRH, MMP15, SLC35D1, TOX3, VILL, HHLA2, RAVER2, TTC22, GPA33, NOL4L, CDKN2B, GBA2, PLCD3, EPS8L3, GNA11, MOB3B, DAB2IP, KLC4, LLGL2, CPT1A, MAST2,
GOLM1, MYO5B, VIL1, SLC35D2, LIPH, RFLNA, SATB2, PAPSS2, PLA2G4F, DYRK2, ATP8B1, MYO15B, PTPRF, IRF6, LGALS4, EPHX2, CDC42BPG, SHROOM3, CLCN2, ABHD17C, TMPRSS2, TFCP2L1, DOP1B, CLDN7, C2orf72,
VAV3, B4GALNT3, PDCD4, CKMT1A, PHLPP2, CLMN, A1CF, HNF1A, KLF3, PRR5L, PAG1, GPD1L, PSEN1, KIF16B, SACK1E, EPHA10, BDH1, SH3RF2, CD2AP, GALM, KRT20, TPRN, CD164, TEP1, PITPNM3,
BTNL8, ESRP2, PHYKPL, OTULINL, ANKRD9, DSC2, PACSIN2, SOWAHB, MBOAT1, SPINT1, SOWAHA, UGP2, ARHGEF16, BICDL2, TMEM37, NAPEPLD, CHP1, CDX1, CYP4F12, TGOLN2, FXYD3, MEP1A, DLG3, USP54, MAOA,
SCNN1A, STAP2, CHP2, ACOX1, ARHGEF5, CANT1, HDHD3, B4GALT4, ANO10, ATP1B1, CLIC5, SUCLG2, RALGPS1, SHROOM1, RAB11FIP1, MINK1, PPARA, ARHGEF10L, CAMK2N1, GPBP1L1, FARP2, C1orf115, HSD11B2, WSCD1, TMCC3,
SRC, RRBP1, ELF3, MYORG, LRRC66, TRPM4, AKR1B10, C1orf21, DSG2, MVP, CHPT1, KHNYN, ZBTB7B, ARHGAP44, CAMSAP3, RAB11FIP4, PLS1, DNAJC22, CCDC68, ZDHHC3, MICAL3, CMBL, CHMP4B, KIAA1217, EPB41L4B,
SLC9A1, CA12, TPMT, BRPF3, CASP7, PAFAH2, PLCD1, NIPAL2, EHHADH, FHDC1, LDHD, BAIAP2L2, CRYBG1, UNC13B, PDE8A, SLC9A2, VSIG10, ABR, AKR7A3, HSD17B11, PIGZ, MCU, DQX1, TMEM164, IL22RA1,
FCGBP, MIA2, AFDN, MAP7, PKP2, SH3D19, MYO1E, MGAT4A, TST, XK, MIER3, DGAT1, ESRRA, SLC4A4, RNF103, TMEM236, IQGAP2, CLRN3, TMEM184A, B3GNT3, SLC6A7, FBXO34, ATP9A, SLC35B3, INPP5J,
PPP1R1B, EPS8L2, AKAP19, NEURL1B, SLC39A5, HADHA, GRTP1, SRI, HIGD1A, DUSP16, TMEM54, MLXIP, KRCC1, MICAL2, SPIRE2, SYTL2, SLC35A3, HADH, NET1, NUDT16, PTPN3, MYO18A, MAGI3, NEK3, TPCN1

Transcription factor: HNF4A (hepatocyte nuclear factor 4 alpha)
